Charcot-Marie-Tooth disease axonal type 2U
Caenorhabditis elegans, Alliance of Genome Resources disease annotations

A Charcot-Marie-Tooth disease type 2 that has material basis in heterozygous mutation in the MARS gene on chromosome 12q13.

Identifier: DOID:0110173
Synonyms: autosomal dominant axonal Charcot-Marie-Tooth disease type 2U; autosomal dominant Charcot-Marie-Tooth disease type 2U; CHARCOT-MARIE-TOOTH NEUROPATHY, TYPE 2U; CMT2U
Parent terms: is a Charcot-Marie-Tooth disease type 2; is a autosomal dominant disease
Evidence codes: IEA electronic annotation

Associated genes (1):
- mars-1 (Methionine--tRNA ligase, cytoplasmic;tRNA-binding domain-containing protein): implicated via orthology, IEA based on MARS1 (Hsa), MES1 (Sce)
